Disease: Charcot-Marie-Tooth disease axonal type 2L
Species: Homo sapiens
Database: Alliance of Genome Resources disease annotations
Description: A Charcot-Marie-Tooth disease type 2 that has material basis in mutation in the HSPB8 gene.
Identifier: DOID:0110174
Synonyms: autosomal dominant Charcot-Marie-Tooth disease type 2L; axonal Charcot-Marie-Tooth disease, autosomal dominant, type 2L; axonal Charcot-Marie-Tooth neuropathy, type 2L; Charcot-Marie-Tooth disease, type 2L; CMT2L
Parent terms: is a Charcot-Marie-Tooth disease type 2; is a autosomal dominant disease
Evidence codes: IAGP association of genotype and phenotype; IEA electronic annotation

Associated genes (3):
- CRYAA (crystallin alpha A): implicated via orthology, IEA based on Hsp67Bc (Dme)
- CRYAB (crystallin alpha B): implicated via orthology, IEA based on Hsp67Bc (Dme)
- HSPB8 (heat shock protein family B (small) member 8): implicated, IAGP
